microRNA set: Nrarp
Species: Mus musculus
Database: miEAA, miRTarBase mature

microRNAs (5):
mmu-miR-19b-3p, mmu-miR-26a-5p, mmu-miR-301b-3p, mmu-miR-7b-5p, mmu-miR-9-5p
